Organism: Xenopus tropicalis
Source: Gene Ontology annotations
Aspect: molecular function
Evidence codes: IBA biological aspect of ancestor

Genes annotated directly (1):
- lep: enables, IBA

GO term: leptin receptor binding
Binding to a leptin receptor.
Identifier: GO:1990460
Parent terms: is a signaling receptor binding
